Organism: Mus musculus (genes given as human orthologs)
Source: Harmonizome dataset Allen Brain Atlas Adult Mouse Brain Tissue Gene Expression Profiles
Set type: tissue
Association: gene-tissue associations by differential expression of gene across tissues
Measurement: gene expression by in situ hybridization

High expression (932):
NPAS3 KRABD3 ATP1B2 KNDC1 ACOT2 RPTOR MAPKBP1 CBLL1 EHD2 LIN28A CADM3 CDKN1B CNTN6 KMT2A ZNF787 PIGG PHC2 GRIA4 APPL2 MAB21L4 PREX2 CEP120 MTCL1 C1orf21 UAP1L1
ZNF445 KCNN3 MRTFB EN2 APH1B IMPDH1 THAP12 PCBP4 ITPRIPL2 CASQ2 MAZ TBX3 FOXK2 THRAP3 PI16 PPARGC1B ST8SIA5 MYBPC1 NR1I2 LRIG1 CCNK DPF3 DIPK2A SNRNP200 CLCA4
PAQR6 PPFIA1 B3GNT5 DCUN1D5 CEP126 LHPP FAM78B HIPK2 SFXN5 FGF7 GPR180 CDC42BPA PRSS57 MLPH ATXN7 GPR37L1 CHN2 COXFA4L2 RPRD1B GRIK2 CNR1 ABLIM1 B3GALNT2 RNF19B G6PD
DUSP10 HCN4 CCL3L3 ARHGAP5 TMEM47 PALM ZNF780B RELA CORO2B FOXP4 TMBIM1 POLR3K TSPAN11 PDE5A CALHM2 NAT8B STRN3 UBN2 RBL2 UBE2L3 GDF10 NEUROD1 TMEM201 FAM107B MIA3
LOC100507656 PCSK6 CERK PRKG1 RMDN3 DGKZ RCOR2 ARHGEF37 RICTOR PROP1 ARRB1 RO60 SRD5A3 DAO JUP PSPC1 PTCHD4 GPR63 PMM2 MRPL9 PROK2 RELN HOPX SESTD1 TIMP4
PEX13 DRG2 SLC4A4 CYTH3 TEX261 PCP2 PTPRZ1 SLC41A3 SVIL ALPK2 YPEL2 BTG1 TJP2 FNIP2 RIMS2 HOMER3 NREP SPRY3 INTS6 MTSS1 KRT76 METRN CEP76 PPP1R17 OR1L8
DAP CD248 SLC1A6 RNF112 KCNT1 SMC3 LCAT KITLG HBEGF ETV1 LAMTOR3 SLC22A4 PCDHAC2 RDH11 LRRFIP1 FAM107A CDH22 XRCC1 HK2 ZIC1 TRPC3 LGI4 ATP2A3 CBLN1 BCAR1
SLC9A3 PIGS PLEKHD1 ZNF526 PIM1 MMP24 HNRNPL PTPRA UBASH3B NWD1 PITPNM1 CALU POGK SYNDIG1 ARHGAP31 GRM4 CATSPER1 PAXBP1 SFR1 THEM4 LHX1 HSD11B1 HERPUD2 EDNRB TREML1
CXCL14 INTS11 SNRK PIGK NAV2 GNG13 H4C16 MRGPRX4 ZDHHC14 VPS13B UGGT2 SYBU ZNF775 PPP6R2 ARAP1 KCNC1 KHNYN MYORG SYNE1 AFF1 ORAI3 PIEZO1 PDHX PHACTR4 ASTN2
TTLL5 CCDC28B GLI1 DUSP5 SLC20A2 CHERP CDC42EP4 PTPRR GALNT13 SCRN1 GAREM2 KCTD2 INPP4A VIM MPP3 GDPD1 CUL3 A2M CNPPD1 GRIN2C EFHB KRT27 PRPF38B DGKD ERC1
PATJ CRTAM INPP5E MTCH2 STK17B NEXN IDE THSD7A DIDO1 SAXO5 SMG1 EMC7 TMEM94 SLC25A18 GRID2 SLC25A40 DIPK1B KIT CRHR1 PRAG1 GSKIP PLXDC1 PSD2 ACSBG1 MRPS15
PRDM16 DNM3 SMARCD2 SEPTIN2 ALS2 ITGB1BP1 CCNT2 CEP72 PDCL PPDPF PHF8 GSAP ODF2 PTPN13 PDP2 CBLN3 TOMM40L GNA13 TSPAN31 GIT2 DCK ST3GAL2 CHD7 SCN2B MLLT6
ZNF687 EXTL2 IL16 HEPACAM PTPN9 RUSC1 SLC6A1 KCNA6 HDAC8 RAPGEFL1 SLC35D1 CEP295NL FAM117A TREH P2RX4 RGL3 SLC35C1 KCNIP4 TRIM10 SOX15 RRP1B WNT3 ARHGAP26 VWCE ACKR1
TMEM109 FGD3 ATN1 JMJD1C NEUROD2 HYLS1 TST PCDHGA9 EEF1AKMT1 EXPH5 STRIP2 FMOD CABP4 CELF4 SAT1 NTM RFX4 BTBD3 ITCH SELENON GLDC PLEKHG2 CDK5RAP2 RMND5A PTPRM
MRPS25 HIPK3 STAC PHF3 ZRANB1 LURAP1 LXN AQP4 POLR1B HIF3A SHANK3 CLDND1 IER3 SLC7A8 CARD6 DEGS1 OPN3 CDH15 MYBPC3 SYTL3 TSPAN15 DIRAS2 PAGR1 VPS37D TMEM64
PCGF2 DIPK1C ELOVL2 ANO6 MAN2A2 ARHGAP20 ZNF142 UQCR10 BRPF1 ZBTB46 PDE9A HOXA3 MAX PCDHGB2 PEPD PCDHGC3 ZNF394 RPS6KA1 KCNK10 HPCAL1 PLPP6 LRP8 TMEM41A TXLNB RNF43
MTUS1 SELENOS HES3 PCED1A MCC SLC1A3 ASPH PKP3 ABCG1 SMOX WIZ WSCD2 MPEG1 CDH18 COX17 SRRM4 DDX17 LALBA CAMKK2 THBS1 RAD9A FAR2 CALB2 SAMD8 RNH1
PCDHGA8 DUS3L IPO5 THOC7 PPM1B RGS8 UBL7 SLC7A10 AKT2 SLC66A2 LRRC20 TAF1C SNAPC3 SKI NTN1 EBF1 ST8SIA2 WNK2 VGLL3 ATXN7L1 GOLGA7B PLP2 PPP2R5B LIN7A ZNF219
RXYLT1 QRSL1 EXOC6B COL18A1 PTPN22 DOCK9 SPSB1 PAPPA2 PLA2G7 LAPTM4B LGR4 CHML AGTRAP KIF13A TMEM145 ARFGAP1 PWWP2A KHSRP CHD8 DYNLT1 MANBA THOC2 PYCR1 PSEN2 SEC61A1
CELSR1 PTAR1 MYEF2 C1QTNF12 KATNB1 SRI BOC SGMS1 SEC31B SRSF11 SIX2 PHF2 EML5 TOLLIP BCL6 BRD10 MIER1 ARFRP1 DPP6 HTR1B TEX2 SCNM1 PHACTR3 SPECC1 PSORS1C2
SYNE2 TFCP2L1 TSPAN9 HECTD4 DCAF6 MYO10 GLIPR1L2 SPHKAP TOB2 HERC3 DYTN FOXO3 SLC9A5 PPP1R16B BATF2 ARAP2 CNDP2 GFM2 C20orf141 POLE4 PPT2 DACH1 TNC IGFBP5 COMMD2
OPA3 MPZL1 LUZP2 STK36 TRIM29 CCNI LOC390937 PHF5A CTHRC1 CYP4F12 RAB5B H1-0 PLEKHO1 NRG2 WFDC5 PLA2G2E ADAMTSL1 SNX17 GFY DARS1 FRS2 DNAJC3 FAAP100 MMP25 CA5B
ZIC2 ZFP36L1 TUT4 NOBOX CKAP4 DDIT3 RPS6KB2 PALS2 PTPRC CEP85 ZNF799 RAB43 PPP6R1 TRIL FOSL1 AIFM3 PRIMPOL KMT5A CNOT4 SERINC2 SRL MRPL49 PAX6 PLA2G2F GTPBP10
TLNRD1 TMEM132A BTBD1 CNKSR3 GPR137C PCDHGA1 SON CENPN SRGAP2 MALT1 INPP5A LRCH1 GPRC5C SHISA6 NFE2L3 HTRA1 ZEB1 EIF2AK2 COL5A1 GAB2 TM6SF1 ZMIZ1 TOP2B ITGA3 PIGC
PPTC7 TMEM89 MSI1 SCFD1 CDIN1 PLTP WHRN PELP1 PKD2L2 AUTS2 LINGO3 HOXD1 ARHGAP33 PUM2 IK PLXNB2 EXOSC1 TPST2 WDR20 IGLON5 FZD1 ERRFI1 IFT140 STEAP2 SRRT
RIMS1 HCN1 MAST1 SPOP PIK3CA RAF1 ITGA2 CHGB ICMT LHX9 FBXO24 RADIL MPIG6B CRKL GM2A ABCD3 NEURL1 TMEM135 MGAT2 C1orf198 GBF1 PORCN CSDC2 CDK17 TM2D2
CASR PTPRB PHACTR2 PARP6 ADPRHL1 RIMS3 GOPC TIPE2 PC CREG1 FURIN ECE1 RGMA YIF1B RABEP1 ARL4C AP1AR NYAP2 TFF1 PLPBP GNAQ ASRGL1 PLEKHO2 UNK STAP2
ITFG2 TMX3 ATL2 TCF20 MIER3 LMNB2 BCAR3 CIZ1 GOLPH3 HSPA14 USP6NL JRKL C18orf32 FGF14 TAF9B ADAM11 AKT1S1 MEGF10 CCL13 RNF182 OR1S1 MESP2 DTX1 DVL3 NHSL1
DBNDD2 KCNIP1 NALF1 MS4A1 FREM1 ELAVL3 SMARCC2 SCNN1B ANXA6 FRMPD4 SALL2 SYT12 CA4 VMAC FABP2 KCNK13 INPP5B GIPC2 UPF1 PCDHB8 CTBP2 RUNDC3B SNED1 ZNF3 FNBP1
VAMP3 PAX2 GOLIM4 TMEM204 ELOVL4 INPP5J AIG1 PSCA NFIC DMRTC2 SUZ12 SKIC3 RPRD2 RGS5 PIK3R3 GRM1 FSHR SLC35E4 ZNF717 PRMT2IP ZNF32 TTLL4 NUMA1 MFSD12 HCN3
SUN1 PCDHGA3 CDK16 AMER3 OGG1 CNBP PCDHGA5 SLAIN2 CLEC16A PEX10 PIGT PDE6H BZW2 SLC2A1 PES1 HOXC13 RAB21 OPTC TBKBP1 THEMIS FRRS1L RAG2 TRIOBP TLCD3B KY
CYP26B1 MGAT5 RHOD MARCHF4 KLF3 CCDC137 HNRNPLL NECTIN1 LHX5 ARHGEF26 ZBTB7B KCNG4 HOXC8 TRIM3 CCNDBP1 ATP13A3 PVALB RAB34 GID4 TMEM80 PNPLA3 PXN NUMB FOXA2 INCENP
ORAI2 CNPY1 RORA TFAP2B LRRC63 CDKN1A SFXN4 ELF3 SYVN1 MOB4 SMC1A HEG1 CKMT2 FBXL3 ZP1 BICDL1 GPC6 ZNF266 ZBTB44 HHEX PLCB3 RAB3D ABHD3 NAAA COL5A3
CCDC88A CCDC90B CD70 ATF7IP SLC24A4 HTRA3 GPD1 COL27A1 GJA1 TIGD5 TLE3 IGF1R ALOX5AP SEC14L2 PLCH2 LSMEM1 PCDHGA6 DNALI1 FXR2 IFTAP HUNK DNER LATS2 TCP11X2 CLMN
PATL1 PHGDH LFNG CDCP1 CAPN15 DNMT1 DBI MXRA8 CIRSR CDC42EP1 LRRC71 SIL1 LY75 MAPKAPK2 IFNGR2 PLXDC2 ULK1 TMEM253 CLCN7 INTU HEATR5A SAP130 GFOD1 VASN TMEM108
ETFB RAB5IF TBC1D4 PCDHGB4 VLDLR NT5M ZNF521 TMF1 HEY2 SHPRH NHERF1 GAPT ZNF385A MTMR4 FAM167A USP28 PBX1 TMEM33 RPH3A PCNX4 PIKFYVE DACT1 SEL1L3 SVEP1 CXCR1
TFIP11 GAL3ST3 E2F3 TPRKB TUBGCP4 RYR1 FNDC5 PCDHGA4 ZSWIM9 TMEM225 DNAH6 WASF3 ITGA6 MFAP3L KDM5C ELOVL6 ID4 ID2 SAYSD1 INTS12 PCDHGA2 SERPINB9 KLHL9 C20orf173 NLRP10
MRGPRG ODR4 ERVFRD-1 CD79A MAP3K14 NUP153 ZNF865

Low expression (653):
KISS1, TSPAN10, RCC1, RALGPS2, N4BP2L1, ANKRD17, SH3GL3, ADRB1, CALCRL, SFXN2, PGM2, BCL2L2, NARS2, DCXR, TERF1, XPO7, ZNF524, MRNIP, B3GALNT1, MTIF2, AURKC, NLE1, TXNRD2, SNX8, COMT,
MACIR, LRRC25, GABRR1, CATSPERZ, CHEK1, TIPIN, PCGF6, MED7, ARPC1B, PRF1, LANCL2, TFPT, KISS1R, FOXM1, CYP8B1, CXCL13, PTPN11, PAK3, ARHGAP19, EXOSC2, TSLIG3C, PHKA2, BARD1, MYPN, UNC119,
GRPR, BEND7, ATXN7L3B, IL20RB, ASXL3, CDC42EP2, STRIP1, RPS15, PLA2G6, NOL3, POLR1H, XPO1, ARR3, ZNF189, PTH2R, MC4R, ASPDH, MATCAP2, LMBR1, FUCA2, CDRT4, HTR2A, PRPF38A, CDC14B, TANGO2,
DUSP26, NR0B1, LIME1, ATL1, PPP1R12A, TUBA1B, MBL2, FABP5, SART1, NUDT15, THOC3, DSG1, ZFP64, ACOT12, XXYLT1, ARPC1A, YBEY, DHX30, CARD11, WDR47, LTO1, SSH3, RPS19, POU2F2, PRDM1,
KLK9, SLC1A1, RFC4, KCNT2, DEDD, EIPR1, LMBRD1, CD300LB, CAPN6, DDI2, KLHL5, PPFIA3, OR8H1, PSMA7, IL18R1, DR1, GNG2, IL18BP, TBC1D14, NVL, SERPINB13, CASP4, FSCN2, SLC22A1, PRICKLE2,
CD2BP2, CSNK1E, MTAP, GGA2, F8, NUDT16, HSD17B13, ASPHD2, RAB27B, FTSJ3, DNAJC13, KLHL21, PDE1A, HOXA4, RIOK3, FDFT1, TRPC6, RAB9A, UHRF1, ADCK5, C3orf52, RBM19, DNAJC8, EVI2B, ARMC12,
CRTAC1, ENAH, VSNL1, HSP90AB1, MEMO1, NANS, SWI5, DUSP19, CD3E, CARM1, LEF1, OR2T8, SYN1, SLC17A8, PLK4, NDUFS6, TRAPPC6B, GTSF1, MYH11, FANCL, CAAP1, SPDEF, RPS28, MYL6B, AHRR,
MLLT11, SNAPC1, MPO, CETN2, SSBP4, RPS23, TP53INP1, FLJ22184, CDC14A, ADD1, CCDC32, DENND4A, GDF5, RIMBP2, HS6ST3, ASH1L, LINS1, AKAP1, CPA4, ENTPD5, NECTIN3, SAP18, WNT11, SMURF1, GPR61,
BMAL2, DRC3, ARFIP2, ZFYVE19, CCN4, CNNM3, C1orf54, HNRNPD, LINGO1, CD5, ALX3, UGT2A1, PTF1A, WDR4, AASDHPPT, CMTR1, STMN1, RPS21, ARHGDIA, ACTL6B, PDLIM7, NSUN2, UBE2E3, ARHGEF25, HOOK2,
ADCK1, ARF5, PLD3, EVC, UGT1A3, CCDC28A, RGS4, ARHGAP4, NDUFB9, PPARA, NKAPD1, GPC1, RPL5, SLCO1A2, BMP4, EZH1, NMT1, CSMD1, KDM4B, YME1L1, CCNB3, GALNT16, GCLC, TAF9, CHCHD6,
REXO2, GTF3C5, MTERF2, NECAB1, MAGEB16, RALYL, GSTM3, CACNB1, NHLH1, RASSF7, CCL4, HOMER2, SEC61A2, ALDH1B1, AMACR, TSEN34, DPP4, FAM241B, TWF2, MYOCD, PPIA, CCN5, AK5, RPL23, KCNV2,
GNL1, WDR1, ZFP42, DDX39A, UNC45A, TLX1, SRPX, NUDC, SLC6A7, WNT2, SNX11, POLR2K, EXTL1, DYNLL1, TXNDC5, NEIL2, MARCKSL1, POMGNT2, TMEM179, IL27RA, FBXO45, GABRB3, CREM, CYB5B, PDLIM1,
NOL12, NUCB2, RNF183, FBXO32, DLX6, SERPINI2, ACP2, NUDCD3, AFG1L, CEP63, HINT2, ARL5A, GRIN2B, TRO, SIDT1, IL4, RBL1, OR4Q3, HACE1, P2RY12, MYH4, TOR1AIP1, CYP51A1, BNIP3L, MTMR6,
PAH, CWC25, RIOK2, BTRC, STXBP6, MTERF4, RRP7A, INSYN2A, MAGI3, PNMT, SH3BP5L, N4BP2L2, VPS54, LRFN3, GALNS, CDH8, AURKA, GABRB1, ASIC4, ZNF410, VPS37C, FGR, TRRAP, APLP1, EPM2AIP1,
POLR2C, BID, ATP11B, THBS3, LMAN1L, AGBL4, PUS10, FAM171B, FRAT1, WDR74, GIMAP8, RAB27A, PRKAR1B, CLCF1, KLHL10, NUDT1, DNAJB9, PAOX, COX7A2, CLEC12A, PLD4, RALBP1, NT5DC2, PPIF, ALK,
HGFAC, ARF6, ANKRD10, EXOSC7, SPEG, NOP16, GFPT2, SMC5, MMACHC, RABEPK, DMTN, PKN1, PNMA2, TGFB1I1, AP2S1, LTA4H, HCAR1, ASCC2, PCNA, LOC102723545, KCNMB3, FEN1, ABHD17C, NME3, ZSWIM6,
FCER2, CST6, CHRM3, SERPINA10, CUTC, CACNA1H, PLGRKT, SLC22A17, TSPO2, FBXO22, FAM120C, MAP1S, PARVG, EIF3C, CYP3A5, COX7A2L, BNIP2, SLX9, UCHL1, NTPCR, BSCL2, PEX3, SASS6, TMEM125, MFAP2,
MRM2, BNIP3, CST5, ZXDC, MRGPRD, PADI6, HRAS, B4GALT3, GADL1, TCTN3, TUBB2A, ARHGAP45, DENND1C, ARPC5, GBX2, ULK3, PFN2, SNTG1, CCDC81, HK1, TMEM175, DBNL, VPS28, POC1A, GUCY2C,
MATN4, TUBG2, ALOX12, HERC2, CFAP77, CD200R1, ADD2, C14orf180, PITHD1, METTL22, ADAM20, THAP4, AMOTL1, HNF4A, KTI12, ALDH3A1, CDO1, BEND5, COG2, TCEA2, BAG2, RPS6KA4, ATP1B4, SNAPC5, DUS1L,
AP2M1, AMHR2, SLC13A1, C1QTNF6, MYL6, ENTPD1, SLITRK6, NPHP1, ASIC3, WEE2, DKK3, TESMIN, TBC1D10B, PHF23, BAMBI, LEPROT, TCAF1, GABRA3, FERMT1, KANSL2, RSU1, ALG6, CENPB, EID3, MRTO4,
ANKRD46, PTPRH, CHIC2, HEATR1, PFKL, ADAT1, WDR12, GNA14, RBSN, GPRASP3, NRP1, TWSG1, PEX12, IRX3, ANAPC4, CPLANE1, OBI1, KHK, YPEL3, LRRC45, CHMP1A, KCNA5, CRK, IL34, MEST,
SHTN1, CLTA, ASCL2, MYCBP2, SUMO1, ZBED5, SCOC, NDUFC2, ECSCR, OMA1, PRDM9, IL27, KRT23, FAM3C, FBP2, METTL27, RIC8A, SULF2, ATG2B, INTS10, DACT2, TMEM131L, HCRTR2, PRELID1, NR2C1,
SPATA31F1, PGAP1, CNOT10, FTO, TMEM248, SPATA16, ARID3B, LRIT2, DOCK2, ERH, ACCS, LRP3, MRPL32, ANKRD11, HBS1L, PAFAH1B2, CIAO3, ZNF250, ERBB4, MIOX, TEX10, ACO1, TRMT6, HTR1A, TREX1,
FAM110A, AP1S1, AMFR, PRSS12, TOMM20, GRIPAP1, PPP1R35, UTP4, PECR, SLC15A1, MATK, G3BP2, CAMTA1, ATP6V0C, FMO1, CMSS1, FBF1, CLEC4A, EEIG1, CA3, KCTD4, PCYOX1, SLX4, SIRT3, NPY1R,
PAM, HP1BP3, RAD54L, HNMT, SHOC2, COX15, NXNL1, RSPH4A, SLC2A9, IMP3, CCL21, COA3, GPR68, CEP170B, ABCD1, DMXL2, NT5C, TRA2B, CDK9, DDHD1, CEP250, MS4A6A, ARHGEF16, CAPN7, KIAA1328,
ZNF655, DYNC1LI1, SLC51B, BNIPL, CSTF2, FAR1, APC, DDX42, NSG2, CCS, THRA, PTPRN, ROBO1, KCNK9, ATP12A, RERG, LGALS12, ERLIN1, USP11, RXRG, SND1, TRPC5, IGF2BP1, S100A10, DHX57,
ST7, CTNNBIP1, MTF2

Set: cerebellar vermis
A subregion of the cerebellar cortex, consisting of the most medial zone of the cerebellar cortex, stradding the midline. May be continuous with the lateral cerebellar hemispheres in some areas of the cerebellum, e.g., dorsally, or separated by deeper fissures in others (e.g., ventrally) (Uber Anatomy Ontology, UBERON_0004720)
